Organism: Sus scrofa
Source: Gene Ontology annotations
Aspect: biological process
Evidence codes: IBA biological aspect of ancestor; IEA electronic annotation; ISS sequence or structural similarity

Genes annotated directly (2):
- FMR1 (Fragile X messenger ribonucleoprotein 1): involved in, IEA
- DND1 (DND microRNA-mediated repression inhibitor 1): involved in, ISS; IBA; IEA

Further genes annotated to more specific terms (5):
A0A8D0P6A0 BCDIN3D ELOB TENT2 ZC3H10

GO term: negative regulation of miRNA-mediated gene silencing
A process that decreases the rate, frequency, or extent of gene silencing by a microRNA (miRNA).
Identifier: GO:0060965
Synonyms: negative regulation of gene silencing by microRNA; negative regulation of gene silencing by miRNA
Parent terms: is a regulation of miRNA-mediated gene silencing; is a negative regulation of post-transcriptional gene silencing by regulatory ncRNA
Regulates: negatively regulates miRNA-mediated post-transcriptional gene silencing
Child terms with annotated genes: target-directed miRNA degradation (3); negative regulation of miRNA processing (2)
